# disease of mental health

Organism: Danio rerio
Source: Alliance of Genome Resources disease annotations
Further genes annotated only to more specific terms: 2889
Evidence codes: IEA electronic annotation

A disease that involves a psychological or behavioral pattern generally associated with subjective distress or disability that occurs in an individual, and which are not a part of normal development or culture.

Associated genes (134):
- acbd6 (acyl-CoA binding domain containing 6): implicated via orthology, IEA based on ACBD6 (Hsa)
- adcy5 (adenylate cyclase 5): implicated via orthology, IEA based on ADCY5 (Hsa)
- adgrl1.1 (adhesion G protein-coupled receptor L1.1): implicated via orthology, IEA based on ADGRL1 (Hsa)
- adgrl1a (adhesion G protein-coupled receptor L1a): implicated via orthology, IEA based on ADGRL1 (Hsa)
- ago2 (argonaute RISC catalytic component 2): implicated via orthology, IEA based on AGO2 (Hsa)
- ap1g1 (adaptor related protein complex 1 subunit gamma 1): implicated via orthology, IEA based on AP1G1 (Hsa)
- capn15 (calpain 15): implicated via orthology, IEA based on CAPN15 (Hsa)
- ccdc39 (coiled-coil domain 39 molecular ruler complex subunit): implicated via orthology, IEA based on Ccdc39 (Rno)
- cdc42bpb (CDC42 binding protein kinase beta (DMPK-like)): implicated via orthology, IEA based on CDC42BPB (Hsa)
- chd5 (chromodomain helicase DNA binding protein 5): implicated via orthology, IEA based on CHD5 (Hsa)
- cica (capicua transcriptional repressor a): implicated via orthology, IEA based on Cic (Mmu)
- cicb (capicua transcriptional repressor b): implicated via orthology, IEA based on Cic (Mmu)
- cnr1 (cannabinoid receptor 1): marker via orthology, IEA based on Cnr1 (Rno)
- cntnap2a (contactin associated protein 2a): implicated via orthology, IEA based on CNTNAP2 (Hsa)
- cntnap2b (contactin associated protein 2b): implicated via orthology, IEA based on CNTNAP2 (Hsa)
- comta (catechol-O-methyltransferase a): implicated via orthology, IEA based on COMT (Hsa)
- comtb (catechol-O-methyltransferase b): implicated via orthology, IEA based on COMT (Hsa)
- ddb1 (damage specific DNA binding protein 1): implicated via orthology, IEA based on DDB1 (Hsa)
- dhx37 (DEAH-box helicase 37): implicated via orthology, IEA based on DHX37 (Hsa)
- dlg4b (discs large MAGUK scaffold protein 4b): marker via orthology, IEA based on Dlg4 (Rno)
- drd1b (dopamine receptor D1b): marker via orthology, IEA based on Drd1 (Rno)
- drd2a (dopamine receptor D2a): marker via orthology, IEA based on Drd2 (Rno)
- drd2b (dopamine receptor D2b): marker via orthology, IEA based on Drd2 (Rno)
- drd4-rs (dopamine receptor D4 related sequence): implicated via orthology, IEA based on DRD4 (Hsa)
- drd4a (dopamine receptor D4a): implicated via orthology, IEA based on DRD4 (Hsa)
- drd4b (dopamine receptor D4b): implicated via orthology, IEA based on DRD4 (Hsa)
- drg1 (developmentally regulated GTP binding protein 1): implicated via orthology, IEA based on DRG1 (Hsa)
- en1a (engrailed homeobox 1a): implicated via orthology, IEA based on EN1 (Hsa)
- en1b (engrailed homeobox 1b): implicated via orthology, IEA based on EN1 (Hsa)
- erbb2 (erb-b2 receptor tyrosine kinase 2): marker via orthology, IEA based on Erbb2 (Rno)
- erbb4a (erb-b2 receptor tyrosine kinase 4a): marker via orthology, IEA based on Erbb4 (Rno)
- erbb4b (erb-b2 receptor tyrosine kinase 4b): marker via orthology, IEA based on Erbb4 (Rno)
- esama (endothelial cell adhesion molecule a): implicated via orthology, IEA based on ESAM (Hsa)
- esamb (endothelial cell adhesion molecule b): implicated via orthology, IEA based on ESAM (Hsa)
- faah (fatty acid amide hydrolase): implicated via orthology, IEA based on Faah (Rno)
- fra10ac1 (FRA10A associated CGG repeat 1): implicated via orthology, IEA based on FRA10AC1 (Hsa)
- gfap (glial fibrillary acidic protein): marker via orthology, IEA based on Gfap (Rno)
- gnb2 (G protein subunit beta 2): implicated via orthology, IEA based on GNB2 (Hsa)
- gnpat (glyceronephosphate O-acyltransferase): implicated via orthology, IEA based on Gnpat (Mmu)
- gnpat2 (glyceronephosphate O-acyltransferase 2): implicated via orthology, IEA based on Gnpat (Mmu)
- gria2a (glutamate ionotropic receptor AMPA type subunit 2a): marker via orthology, IEA based on Gria2 (Rno)
- gria4a (glutamate ionotropic receptor AMPA type subunit 4a): implicated via orthology, IEA based on GRIA4 (Hsa)
- gria4b (glutamate ionotropic receptor AMPA type subunit 4b): implicated via orthology, IEA based on GRIA4 (Hsa)
- gtpbp2a (GTP binding protein 2a): implicated via orthology, IEA based on GTPBP2 (Hsa)
- gtpbp2b (GTP binding protein 2b): implicated via orthology, IEA based on GTPBP2 (Hsa)
- hace1 (HECT domain and ankyrin repeat containing E3 ubiquitin protein ligase 1): implicated via orthology, IEA based on HACE1 (Hsa)
- hdac4 (histone deacetylase 4): implicated via orthology, IEA based on HDAC4 (Hsa)
- htr2aa (5-hydroxytryptamine receptor 2Aa): marker via orthology, IEA based on Htr2a (Rno)
- htr2ab (5-hydroxytryptamine receptor 2Ab): marker via orthology, IEA based on Htr2a (Rno)
- htt (huntingtin): implicated via orthology, IEA based on HTT (Hsa)
- ice2 (interactor of little elongation complex ELL subunit 2): implicated via orthology, IEA based on ICE2 (Hsa)
- il6 (interleukin 6 (interferon, beta 2)): marker via orthology, IEA based on Il6 (Rno)
- kcnma1a (potassium calcium-activated channel subfamily M alpha 1a): implicated via orthology, IEA based on KCNMA1 (Hsa)
- kcnma1b (potassium calcium-activated channel subfamily M alpha 1b): implicated via orthology, IEA based on KCNMA1 (Hsa)
- kcnn2 (potassium calcium-activated channel subfamily N member 2): implicated via orthology, IEA based on KCNN2 (Hsa)
- kdm5a (lysine demethylase 5A): implicated via orthology, IEA based on KDM5A (Hsa)
- kmt2e (lysine methyltransferase 2E): implicated via orthology, IEA based on KMT2E (Hsa)
- lmbrd2a (LMBR1 domain containing 2a): implicated via orthology, IEA based on LMBRD2 (Hsa)
- lmbrd2b (LMBR1 domain containing 2b): implicated via orthology, IEA based on LMBRD2 (Hsa)
- m17 (IL-6 subfamily cytokine M17): implicated via orthology, IEA based on CNTF (Hsa)
- manea (mannosidase, endo-alpha): implicated via orthology, IEA based on MANEA (Hsa)
- mapk8ip3 (mitogen-activated protein kinase 8 interacting protein 3): implicated via orthology, IEA based on MAPK8IP3 (Hsa)
- mbd5 (methyl-CpG binding domain protein 5): implicated via orthology, IEA based on MBD5 (Hsa)
- mn1a (MN1 proto-oncogene, transcriptional regulator a): implicated via orthology, IEA based on MN1 (Hsa)
- mn1b (MN1 proto-oncogene, transcriptional regulator b): implicated via orthology, IEA based on MN1 (Hsa)
- msl2a (MSL complex subunit 2a): implicated via orthology, IEA based on MSL2 (Hsa)
- msl2b (MSL complex subunit 2b): implicated via orthology, IEA based on MSL2 (Hsa)
- mycbp2 (MYC binding protein 2): implicated via orthology, IEA based on MYCBP2 (Hsa)
- ncam1a (neural cell adhesion molecule 1a): marker via orthology, IEA based on Ncam1 (Rno)
- ncam1b (neural cell adhesion molecule 1b): marker via orthology, IEA based on Ncam1 (Rno)
- ncapg2 (non-SMC condensin II complex, subunit G2): implicated via orthology, IEA based on NCAPG2 (Hsa)
- nfkbiab (nuclear factor of kappa light polypeptide gene enhancer in B-cells inhibitor, alpha b): marker via orthology, IEA based on Nfkbia (Rno)
- ngfa (nerve growth factor a (beta polypeptide)): marker via orthology, IEA based on Ngf (Rno)
- ngfb (nerve growth factor b (beta polypeptide)): marker via orthology, IEA based on Ngf (Rno)
- nono (non-POU domain containing, octamer-binding): implicated via orthology, IEA based on NONO (Hsa)
- nr3c1 (nuclear receptor subfamily 3, group C, member 1 (glucocorticoid receptor)): marker via orthology, IEA based on Nr3c1 (Rno) | implicated via orthology, IEA based on Nr3c1 (Rno)
- nr3c2 (nuclear receptor subfamily 3, group C, member 2): marker via orthology, IEA based on Nr3c2 (Rno)
- oprd1a (opioid receptor, delta 1a): implicated via orthology, IEA based on OPRD1 (Hsa)
- oprd1b (opioid receptor, delta 1b): marker via orthology, IEA based on Oprd1 (Rno) | implicated via orthology, IEA based on OPRD1 (Hsa)
- oprk1 (opioid receptor, kappa 1): marker via orthology, IEA based on Oprk1 (Rno)
- oprl1 (opiate receptor-like 1): implicated via orthology, IEA based on Oprl1 (Rno)
- otud5a (OTU deubiquitinase 5a): implicated via orthology, IEA based on OTUD5 (Hsa)
- otud5b (OTU deubiquitinase 5b): implicated via orthology, IEA based on OTUD5 (Hsa)
- pak1 (p21 protein (Cdc42/Rac)-activated kinase 1): marker via orthology, IEA based on Pak1 (Rno)
- plxna1a (plexin A1a): implicated via orthology, IEA based on PLXNA1 (Hsa)
- plxna1b (plexin A1b): implicated via orthology, IEA based on PLXNA1 (Hsa)
- pnoca (prepronociceptin a): marker via orthology, IEA based on Pnoc (Rno)
- pnocb (prepronociceptin b): marker via orthology, IEA based on Pnoc (Rno)
- polr2a (RNA polymerase II subunit A): implicated via orthology, IEA based on POLR2A (Hsa)
- pomca (proopiomelanocortin a): marker via orthology, IEA based on Pomc (Rno) | implicated via orthology, IEA based on POMC (Hsa)
- pomcb (proopiomelanocortin b): implicated via orthology, IEA based on POMC (Hsa) | marker via orthology, IEA based on Pomc (Rno)
- prkar1b (protein kinase, cAMP-dependent, regulatory, type I, beta): implicated via orthology, IEA based on PRKAR1B (Hsa)
- prnpa (prion protein a (Kanno blood group)): implicated via orthology, IEA based on PRNP (Hsa)
- prps1a (phosphoribosyl pyrophosphate synthetase 1A): implicated via orthology, IEA based on PRPS1 (Hsa)
- prps1b (phosphoribosyl pyrophosphate synthetase 1B): implicated via orthology, IEA based on PRPS1 (Hsa)
- psmd12 (proteasome 26S subunit, non-ATPase 12): implicated via orthology, IEA based on PSMD12 (Hsa)
- rac3a (Rac family small GTPase 3a): implicated via orthology, IEA based on RAC3 (Hsa)
- rac3b (Rac family small GTPase 3b): implicated via orthology, IEA based on RAC3 (Hsa)
- rap1gds1 (RAP1, GTP-GDP dissociation stimulator 1): implicated via orthology, IEA based on RAP1GDS1 (Hsa)
- si:ch73-383l1.1 (si:ch73-383l1.1): marker via orthology, IEA based on Erbb4 (Rno)
- slc12a2 (solute carrier family 12 member 2): implicated via orthology, IEA based on SLC12A2 (Hsa)
- slc12a2l (solute carrier family 12 member 2-like): implicated via orthology, IEA based on SLC12A2 (Hsa)
- smg8 (SMG8 nonsense mediated mRNA decay factor): implicated via orthology, IEA based on SMG8 (Hsa)
- snrnp70 (small nuclear ribonucleoprotein 70 (U1)): implicated via orthology, IEA based on SNRNP70 (Hsa)
- spop (speckle type BTB/POZ protein): implicated via orthology, IEA based on SPOP (Hsa)
- src (SRC proto-oncogene, non-receptor tyrosine kinase): marker via orthology, IEA based on Src (Rno)
- srcap (Snf2-related CREBBP activator protein): implicated via orthology, IEA based on SRCAP (Hsa)
- stx1a (syntaxin 1A (brain)): implicated via orthology, IEA based on Stx1a (Mmu)
- sypa (synaptophysin a): marker via orthology, IEA based on Syp (Rno)
- sypb (synaptophysin b): marker via orthology, IEA based on Syp (Rno)
- syt1a (synaptotagmin Ia): implicated via orthology, IEA based on SYT1 (Hsa)
- syt1b (synaptotagmin Ib): implicated via orthology, IEA based on SYT1 (Hsa)
- tcf20 (transcription factor 20): implicated via orthology, IEA based on TCF20 (Hsa)
- tmem222a (transmembrane protein 222a): implicated via orthology, IEA based on TMEM222 (Hsa)
- tmem222b (transmembrane protein 222b): implicated via orthology, IEA based on TMEM222 (Hsa)
- tnfa (tumor necrosis factor a (TNF superfamily, member 2)): marker via orthology, IEA based on Tnf (Rno)
- tph1a (tryptophan hydroxylase 1 (tryptophan 5-monooxygenase) a): marker via orthology, IEA based on Tph1 (Rno)
- tph1b (tryptophan hydroxylase 1b): marker via orthology, IEA based on Tph1 (Rno)
- tph2 (tryptophan hydroxylase 2 (tryptophan 5-monooxygenase)): marker via orthology, IEA based on Tph2 (Rno)
- trappc10 (trafficking protein particle complex subunit 10): implicated via orthology, IEA based on TRAPPC10 (Hsa)
- ttc5 (tetratricopeptide repeat domain 5): implicated via orthology, IEA based on TTC5 (Hsa)
- tyk2 (tyrosine kinase 2): implicated via orthology, IEA based on TYK2 (Hsa)
- ubap2l (ubiquitin associated protein 2-like): implicated via orthology, IEA based on UBAP2L (Hsa)
- usp7 (ubiquitin specific peptidase 7 (herpes virus-associated)): implicated via orthology, IEA based on USP7 (Hsa)
- wdr26a (WD repeat domain 26a): implicated via orthology, IEA based on WDR26 (Hsa)
- wdr26b (WD repeat domain 26b): implicated via orthology, IEA based on WDR26 (Hsa)
- wdr83os (WD repeat domain 83 opposite strand): implicated via orthology, IEA based on WDR83OS (Hsa)
- yif1b (Yip1 interacting factor homolog B (S. cerevisiae)): implicated via orthology, IEA based on YIF1B (Hsa)
- zbtb7a (zinc finger and BTB domain containing 7a): implicated via orthology, IEA based on ZBTB7A (Hsa)
- zmiz1a (zinc finger, MIZ-type containing 1a): implicated via orthology, IEA based on ZMIZ1 (Hsa)
- zmiz1b (zinc finger, MIZ-type containing 1b): implicated via orthology, IEA based on ZMIZ1 (Hsa)
- znf526 (zinc finger protein 526): implicated via orthology, IEA based on ZNF526 (Hsa)
- znf668 (zinc finger protein 668): implicated via orthology, IEA based on ZNF668 (Hsa)
- zswim6 (zinc finger, SWIM-type containing 6): implicated via orthology, IEA based on ZSWIM6 (Hsa)

Identifier: DOID:150
Synonyms: behavior disorders; Mental Disorder; mental disorders; Psychiatric Diagnosis; severe mental disorder; severe mental disorders
Parent terms: is a brain disease
Child terms with annotated genes: developmental disorder of mental health (1524); sexual health disorder (2); impulse control disorder (14); personality disorder (13); cognitive disorder (1240); substance-related disorder (859); somatoform disorder (9); sleep disorder (180); eating disorder (15); Schizophrenia Spectrum and Other Psychotic Disorders (358); Neurodevelopmental Disorders (1525); Trauma and Stressor Related Disorders (29); Motor Disorders (1)
